MYPOP (Myb related transcription factor, partner of profilin)
Homo sapiens, ChEA3 tissue library, urinary

Content: genes co-expressed with the factor in samples of this tissue

Co-expressed genes (300):
TMUB1, AKT1S1, RNF208, PIK3R2, GPR137, GSK3A, SLC33A2, ATG4D, IRF2BP1, ZNF837, CPTP, CLPTM1, CCDC106, MEPCE, C6orf136, TUSC1, TMEM143, ZNF865, POLR2E, MOSPD3, SLC27A4, ENDOG, KIAA2013, ZNF784, AGPAT1,
PPP6R1, VPS37C, CHLSN, TRIR, BAG6, EEFSEC, GNA11, ZNF296, CYC1, MEN1, CALM3, PPDPF, CDIPT, C8orf82, TMEM250, CAMSAP3, ZC3H3, SIRT6, BSG, SHARPIN, CLPP, EVI5L, ANTKMT, MAF1, ZNF580,
ZNF524, MRPL38, TECR, PDF, CMC4, RNF187, BORCS8-MEF2B, MAP2K2, NCKIPSD, MRPL4, NRGN, BTBD2, FAM174C, DOHH, HSPBP1, UPF1, REPIN1, GPAA1, TAB1, ABHD8, FRS3, DYNC2I2, COMTD1, INTS1, POLRMT,
FNDC10, OAZ1, ABHD16B, ZNF579, UBALD2, MRPL41, AC018755.16, ZNF358, HSF1, SLC39A3, SGTA, TPRN, CLUH, MLST8, INO80B, DDT, ZNF777, RAVER1, WRNIP1, MED16, ADAT3, PRDX2, NAPA, MDH2, AP3D1,
NRTN, RTL8A, ZNF787, KLF16, THAP4, CHCHD10, KPTN, MRPL34, REXO1, MLF2, NCLN, ZFPL1, MRPL2, SLC25A1, MED25, TMEM115, RELL2, KLC2, OTUD5, PEX14, NUDT8, RNF126, MIF, CIZ1, GNB2,
C19orf73, MAPK3, C1orf122, ELK1, YIPF2, EMD, SLC2A4RG, PTGES2, GRINA, USF2, SH3GL1, FUZ, EMC6, BCKDK, SIGMAR1, SART1, TMEM129, TRIM26, PRKACA, NDUFAF3, ITPK1, CPLANE2, ATP6V0C, POMGNT2, LMF2,
ARHGDIA, KHSRP, FZR1, SLC35A4, TMEM187, HGH1, DNAJC30, PNPLA2, SSNA1, MCAT, FBXL15, SLC25A39, CSNK1G2, FBXW5, LRRC73, TAF6L, TMEM161A, TUT1, BORCS6, ABHD17A, TSR3, TIGD3, NFKBIL1, MPND, NELFB,
ENKD1, DDX54, SPATA2L, RBM42, GPX4, ATP5F1D, TOR2A, WDR18, ARAF, SDF4, AURKAIP1, RAB5C, ARF1, MRPL43, GPS1, UBE2M, ARHGAP39, FBXW9, DNPH1, TLCD1, COX8A, G6PC3, RNF167, WBP2, F8A1,
H2AX, TRAPPC14, PEX10, FARSA, NCDN, PRCC, SLC25A10, MRM1, SELENOO, CCDC97, ZDHHC12, CC2D1A, NAXE, SAMD10, TSSK6, NACC1, U2AF2, ARMC7, THAP7, GAA, SF3A1, STRN4, RPS15, NDOR1, PRR14,
SLC25A5, RNPEP, NEURL2, SP2, AGPAT2, DHX16, MPV17L2, CFAP119, RAD23A, MLLT1, NOC4L, BCL7B, RABGGTA, TUFM, SF3A2, HNRNPUL1, LONP1, SPHK2, PARD6A, FRAT1, DGCR6L, ECI1, FBRS, ZNHIT2, KLHDC3,
SDR39U1, DVL1, SETD1A, NDUFS8, INTS5, RFNG, SNAPC2, SDHAF1, ZNF768, CISD3, UCK1, BAP1, FKBP8, TRABD, YIF1A, COASY, APEX2, FBXL6, HMG20B, BTBD6, TAF6, CENPB, ZNF503, CCDC124, MACROD1,
TUBG1, PRKCSH, XAB2, ALG12, RPUSD1, CEP170B, CHERP, CSK, ECSIT, MRPL12, TMEM52, OGFR, ZBTB7A, NAGLU, YDJC, JOSD2, PSMD3, SHKBP1, TMEM238, IPO13, AGTRAP, RPP25L, ZNF213, GAS2L1, ABCD1
